SFPQ (splicing factor proline and glutamine rich) (part 2 of 3)
Homo sapiens, TFLink, small- and large-scale evidence

Targets, continued:
SLC44A1, PCMTD1, DCLK3, COL4A5, SLC2A13, PANK3, C2orf80, LEFTY1, TMEM138, DNTTIP2, PYROXD2, ELMOD2, MTSS1, AKAP4, NECAP1, IMPG1, NME1, CXCL12, RAPGEFL1, CRISP2, FNBP1, PDCD7, LBR, TMEM132D, PIK3AP1,
NLN, PRDX1, PPP1R7, NACA, ECT2, MAGEE2, EXOSC4, ARFGAP1, MRPS33, ETNK2, AGAP3, SCARA5, LRP1, LZIC, PPP5C, RSBN1, IFT81, TRIQK, ST3GAL5, SETD3, WDPCP, CLK1, E2F1, ATG12, NXNL2,
MIX23, FDFT1, DCAF11, DAPL1, INTS5, MBLAC2, HTR5A, MMP17, CMBL, TMEM63B, POLR3G, CATSPER2, COX7A2, PHYH, IL1RAP, WAC, CES4A, GC, PSMD9, NFYB, ZSCAN9, SHOC2, MPP3, CDK4, TCTN3,
SLC37A1, USP29, TSEN15, KLK11, CXCR2, MAP1LC3A, CCDC34, GRM1, MLF1, DDIAS, WSCD2, FAM174C, SORCS1, TM9SF3, MYO15A, TMEM212, ARHGEF9, BCAR3, TRIB3, SYNE2, PPA2, AP3B2, TSC22D2, NAALADL2, ZFP42,
CYP24A1, LRSAM1, SNX24, C22orf46P, KNOP1, ADCY6, IBA57, CFAP410, PPP1R1B, PIWIL4, SPTAN1, TARS3, COL15A1, FYN, POLK, ZNF682, POU2F3, CHPF2, PRSS38, HIGD2A, PEBP1, MFSD1, CPAMD8, CLHC1, MTRES1,
MEX3B, ASH1L, GEMIN2, NUDT7, SPOUT1, ATL3, LOXHD1, PWP1, ZSCAN26, GFUS, CIPC, MAPK9, PCDHGA7, PATL1, GPR15LG, USP24, POMT2, CHCHD5, H2AC14, DZIP1L, RPL30, FKBP9, PPP2CA, CAND2, UBFD1,
UBTD2, DHRS4L2, KIRREL2, PLCD1, ZC3H8, ADGRL2, ADI1, NETO1, CMSS1, SPCS1, CFAP44, HDGFL3, TMPRSS12, SECISBP2, ABHD10, AK2, SLC25A32, FKSG49, ARHGAP27, VASH1, CACTIN, DAB2IP, CEP83, SLC22A1, MPO,
SIPA1L3, CIRBP, MRPS27, SLC17A9, CRAMP1, CST1, ODAD1, BRSK2, RTL8B, B4GALT1, ATG2B, VSIR, JUND, PPID, MLKL, ZNF333, PPP1R10, MID1, TTF2, ZNF398, CHMP5, MTM1, CARHSP1, NGLY1, BET1,
KCNK1, ZMYND8, LMAN2L, KIRREL3, HECW2, BLTP3B, ZFP36, YTHDF2, HNRNPK, TRPM1, PPP6R3, TIAL1, CUZD1, ESYT2, PPA1, TRAV17, PNP, HNRNPUL2, DUSP14, UEVLD, CP, ATXN1L, SCUBE1, CHAMP1, IFI27L2,
TTLL3, QRICH1, CCDC170, LRAT, GABRG1, LAYN, MAPKAPK2, ATG3, CKS2, RFC4, OTUD7B, UBAP2, LSM8, LANCL2, FZD6, MAP2K6, UBE2F, TRAJ54, TRIM4, RASGRP2, GNB5, AUP1, NUP85, CKLF-CMTM1, NDUFC1,
DGKQ, RPS20, TM6SF2, IL17A, COX17, ASAH2B, SAP18, HDAC7, ANXA13, USP44, ACKR3, IL38, TMPRSS11F, NDUFAF7, C3orf85, ZSWIM9, TBC1D2, CENPA, HSP90AB1, PINX1, CDK2AP2, MAFG, R3HDM1, C6orf58, SNX29,
STRA6, SNTB1, ZFAND3, VOPP1, PRMT6, MRPL42, MKI67, WDR70, ABCA10, YBEY, RPS9, TMEM202, DENND6A, GPBP1, YOD1, RIMS1, HDLBP, SGK1, WAPL, NOM1, GCN1, CHCHD2, SPG7, PSEN2, IER5L,
CHI3L1, PSMA1, RCOR3, RTN1, BRD7, TRAPPC1, PC, SYNPO, PRDX2, IGLV4-60, ZNF181, CLCN1, POC1A, SLC5A4, INPP5D, ZWINT, SELENOH, EGLN3, SPDYE4, EIF2AK4, TEC, SLC9A6, SMAD7, ELN, ROPN1B,
TTC39C, BTBD7, PNMA8A, SLC48A1, HSPD1, B4GALNT2, ZNRD2, SETD4, GZMB, LSM14A, MRPL40, NOA1, AZIN1, SLC51B, KIF3A, ACD, SPRY2, TTF1, MIER1, UBE2Q2, RFPL3S, SLF2, TMEM223, TRAJ5, ZFAND6,
CENPB, CRY2, ARL8A, ATXN1, INPP5K, PLK1, SMARCB1, MYO1B, METTL9, C11orf98, NPAT, EIF3B, RTN4, NLRC3, POTEE, VAMP1, TSPOAP1, SRD5A1, CRPPA, HDAC6, CCM2, TCOF1, RAB4A, PLIN1, TBC1D9,
TRIP4, BRMS1, ST8SIA4, TRIM14, UBE2L5, CETN3, SYT17, ATAD2, TOM1L1, BTNL8, TPO, IFNG, NUCB2, IGF2BP3, MCF2L, ZMPSTE24, COL9A1, DAPK2, C1orf50, MCEE, JADE2, DELE1, LUZP4, ETFB, GGA1,
CDK11A, ABHD16B, CRAT, RGS3, CDKN2B, GPN3, PGAP4, TRAV12-1, CYSLTR2, RFLNA, ARL6IP1, TSLIG1, MARS1, SRRM1, SETD1B, TPD52L1, ERF, EGR3, POU2F2, SPIDR, RPS3A, NT5C3B, ADGRG7, NRP2, STT3B,
MEFV, FAIM2, EIF4E1B, PLPP4, RSPO3, KLHL17, MFSD12, TAOK3, GABRD, CDAN1, IGHMBP2, UNC119B, BATF, ARL14, ANKRD60, NSMCE3, SLC10A7, ZFP64, PIP5K1B, HACE1, PRRC2A, DDX28, MRPL32, PDZD4, OARD1,
SLC30A3, TENM4, NOC4L, PCDH12, SH3BP5L, ANO5, ZNF75A, ZBTB5, LRMDA, C1S, B3GALNT2, SYNJ2, PPL, SAMD13, CCHCR1, SYPL2, MCRIP1, RBM33, UQCRC2, TAF13, LILRB3, L1CAM, PFDN4, GET4, METTL4,
CCDC43, MTHFD2L, IL5RA, DHODH, CPAP, NUDT5, PAPOLA, GAP43, CCDC146, HVCN1, VPS37B, WBP4, COLGALT2, PLCD3, CDKN2D, CDO1, ZBTB4, PITPNM2, CAPN8, LRRC28, OR6C65, CFAP276, MAP3K20, TCTN1, MYBBP1A,
PURB, TDRD7, CRTAP, MCM7, USO1, ACTR10, WEE1, VAPB, SREK1IP1, THUMPD3, MED12L, PPP5D1P, SLC38A4, RPS6KB1, PLEKHG3, CYP2B6, PILRB, AHDC1, PAIP1, FTMT, MIA2, ANKRD66, TXNRD1, CCDC97, GALP,
MRNIP, IFRD2, GRAMD1C, RPL21, ATP2C1, SMARCD2, BBOF1, NUP153, FKBP3, STAT6, ANHX, RPL8, UBXN11, SLC25A16, HPS5, PLK3, MACF1, DDX24, CXXC5, GPSM3, XRN1, TUBE1, MYB, SEC13, NDUFAF6,
KIZ, DBNL, PPP6C, USP39, EPS8L3, NLRP2, MICU2, ZNF28, RNF41, STAT5B, RIPOR1, BTF3, ZSCAN12, GPRC5C, SLC9A2, PSIP1, SCN2B, EPSTI1, CSRP1, RARS1, VPS13C, NOAZFP, LST1, BTG3, CTTNBP2NL,
SLC19A1, SEC23B, NOTCH1, FRMD4B, DHX36, NRF1, TPM1, TBCD, PPIB, CDKL4, NHSL2, ARHGAP36, NDUFS5, SLC6A13, DPP3, TPD52L3, LMBR1, BOLA1, NCAPG2, DMXL1, LSP1, ITM2C, TMT1A, TBC1D13, MLLT10,
HNRNPD, NCOA7, HMGCR, KIF22, TRAJ21, MYF6, ANKRD7, KMT5B, GPR18, PITX2, INHBE, RFX8, LIMK1, ERLIN2, TLCD3A, MAP3K13, ABCC5, RAB14, DDB1, SAXO1, FAM204A, ERRFI1, TDRD1, GLOD4, PTCD1,
CD36, CDC42BPB, UTP23, PIERCE1, SAMTOR, TXN2, SLC27A3, ZNF334, ASB13, DGLUCY, NANP, POTEH, DNAJC27, NLGN2, FGD2, HMBS, KCNE3, RING1, H2BC18, TOP6BL, ZNF16, CASZ1, PABPC1L, MPHOSPH9, ARMH1,
TMEM109, CABIN1, DDR1, EIF4A1, PKM, SRRT, TIMM8B, PIGL, UHMK1, TBC1D21, SDR42E2, CDH1, KCNC4, RGPD4, HEMK2, TBC1D5, CYFIP2, MSH4, MAPK6, ACTN3, TRIM69, IQCE, DYRK1B, FAM240B, LRRC71,
PDZD8, ZNF668, ZC3H10, PLAC8, TCEAL2, CCDC81, HCN3, CSKMT, MGMT, CDC23, MYCBPAP, PCDH17, NCKAP1L, PPP2CB, NDC80, TAF4B, SRSF11, POP4, MOG, HNRNPAB, TUBB8, ANAPC5, AGPAT2, ERO1A, CLDN12,
DHX34, CAB39, ZFYVE1, CSTF2, TBKBP1, DAG1, RETREG3, TAF6L, ARL2BP, TNNT3, ARPC4-TTLL3, POGLUT3, MEIS1, PRKCE, LRP10, SRCAP, ATP23, STOX2, PPP2R2D, IAPP, STXBP4, PHF1, GLA, NUDT18, C2orf72,
MARK3, RPS10, FGF5, DUSP15, DALRD3, FECH, RAET1E, ARL14EPL, N4BP1, HNRNPUL2-BSCL2, ABCC6, TP53I13, MDC1, SPAG16, ZNF529, ZNF442, EIF3G, ZNF549, AP1G2, EMC2, FOSL2, MS4A18, PIGM, C2CD5, ASRGL1,
SEMA3F, SNX30, PRRT1, SF3B5, ASIP, TBL2, BRAP, RBIS, DMWD, SYDE1, ILRUN, MEGF10, ATAD3A, TRIM33, CDYL2, NUBPL, PAIP2, OSBPL7, SFR1, ELF4, HDDC2, MTR, SH2D2A, RPS6KL1, CXCL8,
PLCB1, CDK5RAP2, NCLN, MATN2, SPEF1, ADH1C, GAA, CPSF3, ZNF10, TFF3, E2F5, GRM5, CENATAC, NDUFAF1, MRPL57, DAO, LILRA5, ATP1A1, OTUD6B, PRMT2IP, R3HDM2, BCAR1, CCDC148, XTBD1, RSPH6A,
CIDEC, CTDNEP1, MARK4, WFS1, SERPINF1, ZNF212, MED13, ZNF420, RAPGEF6, BASP1, BRF1, CCDC14, ICAM2, ABHD12, MAP2K7, PIAS1, CCNG1, CANX, NOX4, PCDHA5, NPFF, KRT6B, PRMT9, KIF5C, SRPRB,
RBFOX2, RTF1, SPEF2, ACTR8, RPS6KA4, RAN, PAIP2B, RASAL2, NEBL, FRZB, M6PR, MBD3L1, LMBR1L, PEX19, AOAH, TMEM78, CAPZB, LRRC14, CDC73, CTNND1, NLK, VWA8, ADNP2, MORF4L2, SNUPN,
SMO, PBRM1, OTUD5, NECTIN4, UCMA, USP8, ACOX3, PTGER2, YIPF1, TOP2A, TPR, PPM1F, POU3F1, SNRNP70, AKR7A2, TSN, EPYC, WDR64, ADAMTSL3, SCMH1, UBN2, OSR2, L3HYPDH, ZNF547, EPPK1,
TRPV1, TRIM37, ASCC2, MYOZ3, INPP5F, TEX55, CD33, RBM28, FOXO1, SHROOM3, ZCCHC7, SAMD10, IRF4, TNRC6C, PRICKLE2, RAB11FIP3, PLD3, ATP5PO, LIMCH1, IL17RE, BAP1, ZNF730, ZZZ3, TICAM2, GRIP1,
C3orf62, MRPL3, FUS, PIK3C2G, REPS2, FTSJ3, C2, ANKUB1, MPP1, SERPINH1, EXOC4, DNAJB2, ARHGAP4, DAPK3, TBCB, A2ML1, FMC1, FOXR1, ZNF385A, PLAUR, NUP214, AFAP1, SCFD1, NOSTRIN, MARCHF3,
GALNT15, CBLN3, ANKRD39, KCNQ2, EPS15, CDHR3, ARMC9, ATF5, STEAP2, NUP188, RPL22L1, LLGL2, NUDT4B, DNAH7, TCF7, LENG8, ILF3, KCNMB3, GPANK1, IGFALS, FLACC1, COA6, BSCL2, EBF1, OR7A10,
ACP4, EMP3, RGPD3, NUS1, TMEM178A, LRRC20, S100A13, MSH2, DLGAP1, TST, ANKLE2, ZNF451, MYL4, INTS15, KDM5B, SRP72, HIF1AN, WDR18, LXN, FLOT1, CTNND2, PPME1, RITA1, NKAPD1, RFXAP,
FILIP1, RUFY2, UBE2T, METTL1, GALNT7, SAE1, NTSR1, TTLL9, AVL9, HLTF, PRTFDC1, MCRIP2, RAD51C, TLN1, CTXN2, PHYHD1, FAM209A, USP34, OR4D2, LPAR6, OSMR, SKP1, COG4, TPRA1, FASTK,
PHF3, CHGB, RPSA, PROS1, MCM8, GDPD1, UCHL5, BCL7B, UIMC1, ZSWIM7, PLD1, TTI1, GEMIN6, NSL1, ACAN, DGKA, HSD17B1, OGN, SDC2, MARCO, PTPRN2, KLHL36, CFAP61, SEC24D, CDK19,
ZNF512, NSD1, PSMA2, NKAP, CENPM, ZNF175, TNK2, GMDS, RBPJ, ZPBP, SMUG1, ELOVL1, MXRA7, CDH2, TRAV22, OSCAR, FRAT2, PUS7, THOC1, BAZ1B, H1-1, RIPK3, MINK1, SRSF5, F8,
MGAT4B, GCFC2, GSTP1, MRPS28, FHIP1B, MRPS11, SLC60A1, TMEM38B, EDDM13, GMFB, SPATA17, PLEKHA6, RANBP3, ANO1, MAT2A, SPINK1, PAMR1, SRRM5, PRSS8, TRPT1, HS6ST1, AMER3, MRPL51, EHBP1, TMEM183A,
DLL4, S100A1, SCNN1B, MACROD1, CREG1, CDH9, SLC25A3, TUBD1, UGGT1, SHMT2, OTOP3, TSPAN4, C5AR2, CR1L, NOSIP, RBMX, TRABD, EXD1, PSME1, H2AC25, FIP1L1, NUP205, SLCO2B1, ZAP70, CDK5RAP3,
ZFYVE21, DNAAF5, URGCP, SARAF, CSNK1G2, SLITRK3, NFATC2, RPS12, AMPH, CLDN14, RPS23, TESPA1, AP5Z1, RDH10, KRCC1, AMDHD1, KCNN2, PML, MAP3K19, SLTM, MAGOH, IFT88, ZFP91-CNTF, SEZ6, SWI5,
RTCB, OTUB1, ZNHIT3, TOB2, BMP3, C5orf58, SEPSECS, TGIF1, CLDN4, TAF1C, ZNF276, MAGEH1, CEP63, HECTD2, RRN3, CAPS2, NDUFA9, WNT1, RSAD1, CHRDL2, STX16-NPEPL1, SPHK2, PDIA6, DIRAS3, PKNOX1,
BACE1, ZNF83, H2BC12, SLC5A2, RAP2B, ARPC1A, SAXO4, USP35, ARHGAP28, ANKRD23, ZNF17, SUCLA2, RGS14, GOLM2, AGR2, ENTR1, ABCC10, GPLD1, AKT1, ZSCAN23, XXYLT1, TAP1, GDI2, CLASP2, GABPB2,
GTF3C5, CENPK, MME, SH2D3C, DARS1, PAF1, PEX13, RDH5, FBXO28, PDCD10, FMO1, PLEKHO1, CHD4, GATAD2B, ETAA1, PDIK1L, SIRT2, TIMCC, DIABLO, METAP2, POC1B, PDE4D, UNC13C, PTRH2, SBF1,
KLF14, MAFB, NELL1, PLXNA3, MYBPC1, KHDC1, CNOT2, CEP89, ARHGAP19, NUP93, PKN2, DPY19L3, SNAP29, SCN1B, AGO4, ZNF550, PLEKHA3, HSDL2, EEF1D, H2AZ1, UBN1, RAC2, IFT56, SEPTIN7, YAP1,
MYBL1, UBE2C, JAG1, DYNC1I2, TSHR, RAB1B, POGZ, LRRC36, RIC8A, CPEB2, PARP6, MMP24OS, UXS1, MSX1, RNH1, HAUS2, POLG2, TTLL5, MTCL2, RAB30, EXTL3, PLAU, SLC30A10, CCDC87, MYPOP,
LGMN, CATSPERQ, NFE2, TRAJ33, SAA1, STK11, MARCKS, CALCR, ABCB10, MGAT3, ESPN, PTPA, CIITA, NAA15, RUVBL1, RIMKLB, ARRDC2, NEMF, SIAH2, NRAS, ZNF24, GM2A, H2BC21, FUZ, BTBD1,
HELLS, ACSBG1, LHX2, CTDSP1, CCDC102B, RPS27, NUDCD2, GADD45G, MYLIP, OLFML3, SBK1, GTF2F1, SLC5A9, OSCP1, CRELD1, SLC25A29, OR4N2, VPS72, PLG, TBC1D22A, SLC11A2, MYOM2, FAM76B, TTC7A, SLC12A1,
CAMK2G, FARP2, SKIC8, OFCC1, PCMTD2, TZMP1, LIMK2, TRAF3, OSR1, RNF135, INTS6, CUL5, PLXNB1, SFXN4, ZNF619, NDUFV3, TAOK2, SRSF2, GFI1B, GPR15, NCAPH2, EDEM3, RPL39, TUBB2A, ASPSCR1,
PTS, MIPEP, RFTN2, SPNS1, MTFR2, USP6NL, IPO7, IL20RA, HNRNPL, CSHL1, HDHD2, GPHRB, CCNI, PCDHAC2, ARK2C, TFAP4, UBE2G2, PRSS36, SPAG4, GADD45GIP1, TNKS2, NMT2, HP1BP3, NDUFA13, SEMA4B,
DHTKD1, ELMO2, ANAPC2, SIX4, ZCWPW2, NLRP10, GSTM3, PKD1L3, AIMP2, AHNAK2, MRFAP1, ARIH1, DAD1, TMEM97, EVPL, WDR43, LIMS2, GRM8, SLC12A8, MBNL3, DYNLL1, GSG1L, TRIM52, IL17B, LEKR1,
FOXP2, ALDH6A1, COL7A1, SARM1, BORCS7-ASMT, RNASET2, HIBCH, TRIM61, ZGRF1, TLCD3B, VMP1, SDHA, HMGB4, ELAPOR2, CHEK2, ADGRL4, TXNDC12, SLC2A8, PIK3CB, FAF2, FBXO21, NYAP2, YPEL3, CHRM4, EIF2B5,
ZNF696, ADPGK, ACVR1, PLK2, MCM10, PIM2, KAT6B, CGN, CNTNAP1, FAM3A, CTBP2, CARTPT, HSPA2, NPVF, PPEF2, PHB1, CPA5, SMTN, NSG2, TPI1, GTF2H5, PEX7, CLXN, SLC35A3, MIS12,
ATP5F1A, PIAS3, LUC7L2, SNRNP40, FNDC11, GPC2, IGSF9, LYST, GTF2E1, KCTD21, NCBP3, EWSR1, CCNT1, BRMS1L, ZNF560, MSRB2, RGL1, SSBP3, ITFG1, PKMYT1, RAB2A, ICA1L, MAP1LC3B2, MOB1B, DOHH,
WDR17, PARP16, PYDC1, COQ7, CCNE1, NMNAT1, LRRC63, REEP6, CKAP4, ABCG1, XPO5, DDRGK1, THY1, FBP2, NUDT22, PIGX, HOMEZ, RAB12, SLIT2, GXYLT1, AQP11, RNF213, SIL1, MSGN1, PATE4,
KLHDC2, CEACAM19, OGFOD3, MCMBP, PDCD6IP, ZNF282, ASAP1, PPP1R8, MAPK1IP1L, LRRC47, GALNT11, KIFC3, STX5, TMED2, ZNF793, SLC26A10P, HSPA14, MORC1, PIGB, USP4, LCMT1, DDX20, ASB4, TMEM134, LPCAT3,
TMEM64, WNK4, PPP2R3A, RPL13, PGLYRP4, CABYR, FRY, JMJD4, WNK1, PMVK, RPL39L, FOXS1, PROSER1, DNAJC13, PDE7A, MYH1, BAD, CTXND1, CRCP, POLDIP3, SPINT2, SENP1, GHITM, ZNF418, COP1,
EMCN, SLC39A8, GPR137, CFAP58, PIK3C2A, RPL23, LTBP2, ST18, TMEM126A, FCHO2, GATM, CPVL, SETD6, SSMEM1, CEP76, CARD14, ZNF267, FZD5, ATP8B1, RNF220, DPM1, CD9, TIMP1, RPL18A, RPA3,
GALNTL5, FREM1, RMDN2, P4HA1, MAST4, DDX18, CRTC1, UBA52, GDPGP1, RPGR, H2AC11, KHNYN, LYPD5, GRIK2, PRRX1, SPARC, MARCHF1, TM2D2, LCA5L, KLK15, CLDN2, PACSIN2, GTF2H1, USP37, KCNK6,
OSGEP, SLC39A6, NUDT1, CDK11B, KLK3, CRHR2, KLK4, PMPCA, C12orf76, KTI12, NDUFS2, UMODL1, ZNF875, NRARP, MED30, CORO2B, TEX54, EXT1, TRIM55, PRMT3, ESRP1, NIBAN1, ACBD5, ARMCX4, TMEM174,
OMA1, BNC2, ST8SIA6, BZW2, OR4C5, PLLP, PURA, POU6F2, GABBR1, NUP35, ACADSB, AGBL1, CHODL, CLGN, SRR, TSFM, MT1G, OSTN, RCN2, ANP32E, SRA1, ATF3, ZBTB37, PAFAH2, ZNF93,
KIAA1614, GGA3, TXNDC16, ACTB, CIC, PMS2, RNF167, NDRG1, RBPJL, TMEM81, PIWIL1, DDX42, RFC5, CDK18, SCAF8, RPL13A, CCDC134, ADSL, C1orf105, VPS33B, DUS3L, RPS6KB2, ATAT1, CNTN3, POLE4,
MYL3, FAM178B, ATP5F1EP2, MRPL50, SURF2, DGAT2, SUGP2, PPP1R3A, PRIMA1, HTR3E, C7orf25, FASTKD2, WNT7A, MED20, WDR90, APOBEC3F, LGI1, MEAF6, SLC29A3, PSMG4, SMAP2, HIP1R, TTYH1, SLC11A1, PSMD4,
FOXH1, SNX14, SLIRP-OT1, APTX, IL4I1, IL17D, OR5C1, CACNG1, SELENOP, AGPAT3, FAM184A, NDUFS7, NAMPT, SPACA1, FSTL1, PKP1, GNL3, TMC8, RHOV, DRAM2, SULT1A1, SYT12, FAM53B, GDNF, SF3A3,
LRRC9, SCHIP1, GUK1, TRIM9, DPH5, UBR4, HSPA12A, TIGD5, PSMC4, ACKR1, ELOC, GDF9, MBD6, TRA2B, SMAD6, C1GALT1C1, METTL25B, H2AC18, LCTL, ZBED5, NSUN2, GSS, PDZRN4, SHISAL2A, CNKSR3,
TMEM242, MRPS5, TTC9B, BHMT, TTYH2, TSPAN19, TMEM120B, ALKAL2, RADIL, KCNIP3, UBE2K, PCYT1A, RELN, OOEP, TUT7, CDK1, PARS2, MAGT1, KMT2B, CACNB2, SAMD7, SRPK1, PTGR3, RBFOX1, ARIH2,
ARHGAP33, TRPV2, ARRB1, LGR6, NPTX2, SLC33A2, CRYGS, IARS1, ZBTB20, APH1A, FIS1, LRP2BP, NFATC3, PPP1R12A, IL10RA, RPUSD4, INSM1, ATG9B, NDUFV2, TBCK, PABPN1, NSUN6, BMPER, FAM9B, SRP14,
GOLM1, KIF2C, IGFBP5, KCNQ4, SHISA6, PRICKLE3, HTATSF1, LRTOMT, DGKD, FOXG1, PP2D1, DNAJC14, ELOVL3, TMEM182, ZMYND11, PIGH, HIPK4, C1GALT1, PTGS2, OCLN, DLEU7, PIGF, RARB, HHATL, CORO7,
STAB1, ANKMY2, CBX5, ZNF862, DDB2, NRXN1, NLRP4, ASIC5, RNF115, RPP38, YTHDC2, MCM5, ROR2, WDR54, ANKHD1-EIF4EBP3, PCGF3, GPM6B, AKAP8, GTPBP2, HNRNPM, CTSA, CKB, FOLR3, NNT, ARL6IP6,
PPFIBP1, OAS3, GANAB, CYB5D2, IDH1, SNRNP25, PCNX2, WFIKKN2, ZNF148, UBTF, PTP4A1, POLR1G, ECHDC3, SPIN1, DCAF4L2, INTS14, ADAM10, ZNF90, IRF7, CXorf38, GRAMD1A, HSF2, ZKSCAN2, G6PD, KPNA6,
CFAP298-TCP10L, RPL22, NFIL3, ROCK1, CTDP1, TMEM40, TRAV40, TIMMDC1, WNK2, GTF3C2, MBOAT1, ZEB1, ORC4, SURF6, APRT, TMEM234, RPL7A, XKR9, ANKRD28, PTCH1, TPTE2, CERS2, EIF1B, TMCO4, CYB5R4,
CPNE7, ZNF383, RPH3AL, EID3, CDK14, SLC35E1, CEP95, CKAP5, SAR1A, XRCC2, BCAS3, RPL37A, TSC2, DCPH1, ATAD3B, SSC4D, APBB1IP, CLK2, STAG3, LRRC53, UBE2B, PTPN14, NOBOX, GAPVD1, HHIP,
KIF4B, TMEM144, CD24, ABRAXAS1, ADGRA3, TXNDC11, C5orf34, DUSP23, COMMD3, NSUN5, TCF25, OSBPL2, PTBP2, KRT10-AS1, SEPTIN11, THAP1, STK11IP, THSD7A, MTHFD2, ACSM3, DNAJC30, ALDH2, AGPAT5, ZBTB22, PSMF1,
LPXN, MAF, FAM120AOS, STT3A, RINL, TMEM70, CTNNB1, KMO, ZNF114, ZFYVE27, PCLO, ZNF467, FAM222B, TRO, BHLHE40, USP18, DLG4, E4F1, PLA2G4C, SLC26A7, DMAC2, HERC6, SIRT5, CAPZA3, TM9SF1,
TMED5, SAV1, PITRM1, IMPA1, PIM1, PPP1R12B, LOC441493, CAMSAP2, B3GALT4, HLA-F, COX5B, CDK8, P4HA3, ABRACL, COL22A1, LHX1, TMX4, ST7L, VPS13A, TNFRSF1B, SMDT1, POMGNT1, RS1, IL31, PRSS22,
RRAGA, AVPR1B, LINC03041, ZNF84, BLOC1S6, GPR149, ALG3, VPS13B, MAGED1, TBX10, WWP1, HPCAL4, FBXO9, KYAT3, CMC1, XKR4, ZNF786, AMIGO2, MRPS17, MARCHF6, ZNF250, ZNF687, MAMDC2, DDX39A, ADAM30,
SEPTIN9, COX6A1, ZNF45, AEBP2, ZZEF1, NFATC4, CLDND1, MID1IP1, ADAMTS9, MSRB3, SPMIP10, PECAM1, HPS6, SLC20A2, BSDC1, RAB26, TRPC1, NPAS1, SFPQ, DCUN1D3, DNAAF10, NPEPL1, ESCO1, IRF2BP2, NDUFA1,
SMARCAL1, CWC27, INVS, ZBTB24, EIF1, PNPLA1, SHISA5, ZMYM4, SNURF, CYP1B1, NDST2, BCL2L10, TNIP3, COL13A1, EML2, CLDN10, LIG1, EDN3, ATOSA, OR2A4, KLHL12, PRMT5, ENY2, BPI, CEBPZOS,
TBC1D10A, ZNF521, TMEM45B, REV1, PEPD, SPATA6, ZC2HC1C, NFIA, TOR1B, ARLN, CHMP1B, ARL16, ACOT6, SCYL2, CHTF8, REV3L, TRIO, EIF2S3, RPS27A, TNRC18, POLE2, RAB3D, ETV6, GGNBP2, CAMK2N1,
CYRIB, PARD3B, DPP10, OPLAH, CLEC2L, RNF20, CCSAP, GRAMD1B, C6orf52, DEMA1, NUDT3, USP49, USP7, MEF2C, TMC4, PAK1IP1, NIPAL2, ZNF236, BCL2L13, ACAD10, SMARCAD1, CLSTN1, DDI2, ZNF581, ERI2,
ARHGAP12, SUB1, HOXD12, NIPA2, AMPD3, USP1, CEP85, TATDN3, RAD51B, WDR24, CA10, XRCC4, CNPY4, HLCS, U2AF1L4, CEP164, RHOBTB3, CA3, KIF21A, PTGFR, CD55, PDE8A, MAPRE2, CIP2A, ADAP1,
LSR, MAT1A, RNASEH1, MLXIPL, NUDC, SLC46A1, RTEL1, RBSN, HLA-DMB, EPHA8, CTNNA1, GIT2, NDRG4, ZNF703, GSK3B, SPPL2A, TELO2, MMRN2, GABARAPL2, ELP1, CUX1, EML1, SLC25A24, DNAH11, ZNF516,
MRPS21, ADK, CHRNA3, KRT78, CCDC91, HIGD2B, CCDC90B, TMEM201, KRT8, MGAT1, HGS, CFHR5, CASP9, ASF1A, TAX1BP1, CST2, TMEM164, XPNPEP1, ABCB9, CNOT8, LETMD1, FHAD1, OLFM1, TNS3, COLEC11,
GEMIN8, CAV2, PPP2R3B, NIT2, CSMD3, SEMA3C, VWF, SNCB, DNAH6, LTBR, SEC14L1, DRC10, IFT122, ROBO4, MOV10, NOL7, ANKRA2, AKR1A1, C4orf46, CISD1, CCDC159, NPY, OR11A1, ZNF555, HEATR5A,
COQ4, COMMD2, BICRAL, GPX3, RGL2, ZNF211, ZNF487, NUDT4, DPYSL4, FRYL, ABHD17C, SPAG5, TUBA1B, SGCE, KANSL3, SAYSD1, KRI1, GTF3C4, TNS2, YY1AP1, DUS1L, PKIB, UBLCP1, GCG, NDUFA3,
WBP1, CNNM4, CEP68, PWWP2A, G2E3, DAB1, MTARC1, NOL3, CELF6, ZHX3, RPS29, ACADL, OSBPL8, KRABD1, TKFC, CHIT1, CAMKK2, FES, ZNF572, TCEAL1, CCL19, IQGAP2, CALM1, UNKL, KIF23,
ELF2, ISCU, IKBKE, CERS5, ADPRS, H1-8, SLC12A4, ANKRD26, FABP6, TXNL4A, OCLM, ZNF33A, HOXA4, EIF5B, TSLIG3A, NBN, ARPC5, EPHA4, SYNGAP1, NPDC1, HEATR6, ARL8B, PGRMC2, SLC16A7, TXNRD3,
TG, CTBS, UQCRC1, ZNF283, OR2W1, ST20, ARAP2, TBC1D1, ITPR2, MAP1B, EFCAB12, BRICD5, JHY, TACC3, MAP3K3, EME2, ATP6V1A, HEXIM2, CCDC7, SLC51A, SULT1C2, FGGY, CYP2C9, VARS2, LARGE1,
BACH1, EIF4G2, PDZK1, RAPGEF3, PDE1A, SFN, MED4, ATIC, CCSER1, TGFB1, MILR1, EFEMP1, ACADVL, IMMT, NFX1, MIXL1, GTF2A1, LCOR, AP3B1, CHIC2, SDCCAG8, RTL8A, SYCE1, USP54, PIGG,
PNLDC1, ACTN4, CYP3A7, PSME4, HSF1, RABL2A, PCP4, UQCC1, NOS1, ENPP7, RAVER1, TMC5, ATP8A1, SIN3A, CRTAC1, ZNF225, STOML1, NXPH4, PPP1R21, TBPL1, EEA1, H2BC11, TMEM98, ITPRID2, METTL15,
OTUD7A, NEK8, ZNF224, GADD45B, FUCA1, TRIM25, FAF1, FSD1, ABHD16A, ACRV1, PIK3R2, PKD2, RHPN1, ZNF71, SLC1A5, PPIA, ISG20L2, C14orf93, MALRD1, WDR25, C12orf60, ST3GAL1, NFKBIZ, ZNF7, RGS17,
TRAF7, PUS3, ZNF827, THYN1, NPHP1, SENP3-EIF4A1, E2F6, ID4, ZCCHC17, RBMXL1, MASTL, EIF4ENIF1, NCKIPSD, THUMPD2, DENND2B, KCNH7, NGB, ZIC4, ANKEF1, TYW1, CAMTA1, PINLYP, PHF23, GRK6, CHID1,
RPL23A, ALKAL1, SLC25A15, SERPINB8, TRBJ2-7, DEDD2, BTG1, AQR, UBB, DEFB133, FLVCR2, GSDME, ZC3H11B, MYL12B, SLC26A9, MBTPS2, SOCS4, RO60, MCTP2, PFN1, FOXA2, DPP6, TSG101, SLC9A3, HS2ST1,
NDNF, AIFM2, RNF175, OXLD1, TMBIM4, ZDHHC7, ELFN2, CDHR1, WWP2, KASH5, FOXN1, CNGB3, IST1, MAEA, ZNF773, CRTC3, TP53BP2, CDYL, DAP3, ALYREF, HYLS1, RPUSD3, SRSF3, MYT1L, PRDM9,
TEX14, DDHD1, EFCAB9, MDH1B, NFU1, SH3BP5, NRXN3, CDH24, ORC5, NR4A1, DLG2, ANXA5, NDUFAF3, EEF2K, QSOX1, RND3, ITGB2, BRK1, QKI, TTC6, TCF12, TMEM161B, AKAP9, TIMM8A, TBC1D10C,
BEX2, ZNF33B, PTGER4, SNAP23, USP30, C20orf204, ACTMAP, DOP1A, EIF5, PHLDB3, NXF1, GPBP1L1, TPCN1, SLC13A3, LZTFL1, PNPLA7, SCRN3, SQLE, EXD3, STRADB, FEN1, ACTG1, GNL2, HENMT1, ZNF260,
NXPE1, TMEM267, SDHAF1, MARVELD2, CSPG4, SNAI1, RPS3, ALPK1, ACBD6, VGLL1, CCDC140, SOS1, CEP128, KRTAP9-6, EGFR, DNMT1, PLA2G6, WDR88, UFL1, DYNC1I1, N4BP2, CYB5A, PLAAT4, SATB1, ZC3H7A,
C5orf63, PRDX6, PPP6R1, HBEGF, HSD11B1, SASH1, THEM4, MAK16, VDAC3, ADCY4, ING5, TMEM52B, GLYR1, ZNF585B, ASB8, EPHX1, DNASE1, FIGNL1, ZFPM2, RYR1, FGF1, SRGAP2, GRK3, DEFB125, DNAJA2,
AGO1, BPTF, TET3, IQCH, PRSS53, CPSF4, BLOC1S4, DAZL, ACY3, FSCN2, PCDHGB4, DHDDS, DPH6, DPYSL3, SIK3, NIPAL4, GLS2, FOXRED1, RNF123, ARAP1, GCSAM, SNIP1, TNS1, WDR5, RPL32,
CT83, ZSWIM5, CYP4F22, CALM2, GDPD5, ING1, SCARB2, HEY2, RABIF, KHDRBS2, OTOA, LIPT2, DPH1, GSDMA, KCNAB1, SMAD3, HRK, MRPL55, TIGAR, TMEM69, KDM1B, ATXN7L3B, PSMC2, MCCC2, PABIR1,
NMUR2, C12orf56, CPD, EPB42, CCDC144NL, EIF3D, LAMA4, GPHN, STAT2, NIBAN2, TUBG1, KIF26B, GREB1L, USP25, ANKRD40, SLAMF6, RDX, NPR2, SEMA4D, FBXO33, PRKRA, BMPR1A, MGA, MSI2, SYT1,
VIRMA, BTN3A3, PSMD10, SCAMP5, CTNNBIP1, ADGB, OTOGL, PPP2R5D, GNAI1, MYL5, CMTM1, ECM2, CREBZF, RNF34, KAT6A, IL33R, RAD23B, MIR9-1HG, ANO6, PACRGL, RBM47, H3-5, FLVCR1, NRROS, CALM3,
OBSL1, VTI1A, MRPL46, PRPF8, ENTREP2, CHP1, CCNI2, PFKFB2, SPTA1, ARMC10, NFAM1, UHRF2, UQCC4, LCP2, SLC39A3, EDA, ANO2, ATF7IP2, ZNF366, FBXO17, ASNS, FMO5, FYB1, METTL5, ARHGEF33,
ITGAL, ACP1, GRB10, KPNA4, AIFM1, TTPA, SEPHS1, MTG1, CD244, RAB35, CD68, CTSK, TSEN2, PATL2, WDR72, HDAC5, INHA, PARN, EPB41L2, PGAM5, PPP4R3B, SAP30L, HNRNPA2B1, MKRN3, AOPEP,
ADAMTS3, FANCD2, TF, PSMG1, METTL16, NEB, RANBP2, AAMDC, WDR31, FAM168A, PLCH2, L3MBTL3, MAPT, ZBTB25, HAVCR1, AMD1, HFE, SLC9A4, CMPK2, CDH19, CHTOP, MYOF, GLT8D2, APOE, GARS1,
MYO5A, SAFB2, BRCA1, TCEAL4, BMP4, ALKBH2, RPS17, NCOR1, HACD1, SDCBP2, SCN1A, PFKM, WIZ, CFAP221, SOCS5, PIGS, PRELID2, STXBP5, FN3KRP, GLI2, TRAJ53, BRIX1, RORC, DST, TCEAL9,
C1orf21, HOXA5, DYSF, MTPAP, CD1C, MREG, AP4M1, DKK3, ZNF41, TTLL4, NFYA, BMPR1B, HACL2, PLPP1, NTF3, RAB2B, PHOSPHO1, TDRD15, DTNB, STIM2, CARMIL3, SHKBP1, SLC29A2, SFSWAP, EXOSC5,
SLC22A11, TCEA3, ERGIC3, PAGE5, AK9, ZNF143, C1QTNF6, FBXL7, PANK2, ERICH6B, BAZ2B, DRC2, ARRDC3, PIAS4, ABHD18, CENPU, ITPRID1, POLQ, OR51J1, PI4KA, HSPA1L, SORBS1, SCN7A, TM9SF4, PHAX,
FADS1, SBDS, IK, SC5D, ATP6V0D1, TFB1M, CIMIP1, FGF8, MYO15B, ABCA6, ASXL2, POGK, SYMPK, C10orf143, MNS1, CDC42EP5, ACAP1, ZNF215, TRAPPC2, DBP, KDM6B, OR1I1, ITGB8, LARP4B, SLU7,
FXR2, CEP41, TRIM17, ATP5MC2, POU2F1, TMEM200C, CDK12, CMKLR2, SNX33, DZANK1, HMGB1, SNX1, SH2B1, ENOPH1, TIAM1, CTF1, ODC1, ZBTB2, ZDHHC21, OAZ2, TLX1, CPSF6, RAMP1, NUMB, SIRT7,
SPPL2B, ZNF439, FRMD6, SLC12A6, DHRS7, C2CD2, ZNF552, C19orf73, PDGFRA, CLPTM1L, C1QTNF2, TIMM22, ITGB3BP, SRSF4, EFHD1, FAM110A, LFNG, TBX2, EIF2B3, SNRPE, PKIA, CPNE3, CSNK1G3, STX6, TMEM135,
APPBP2, ESRP2, PRCP, GALNT13, TMEM50B, ZNF830, LYPLA1, NLRC4, ZNF230, SSH1, MARCHF7, TPTE, RGPD8, NRN1, F2RL2, FCRLB, CCDC83, MAP3K10, RASSF9, CNPY2, CH25H, FAM217A, TAB2, CPM, TCF7L1,
GNA13, DEK, ALDH3A2, PARVB, TBL3, TGFBRAP1, GLG1, ITGB1BP1, MRPL36, PAPPA2, TRIM13, PLCXD1, NPIPB2, SDCBP, UBE2J1, MGARP, GTF2A1L, OTUD4, SAMHD1, HNRNPH3, TRPV6, SHQ1, STYX, USP12, SP3
